GO term: positive regulation of ecdysteroid biosynthetic process
Species: Drosophila melanogaster
Database: Gene Ontology annotations
Description: Any process that activates or increases the frequency, rate or extent of the chemical reactions and pathways resulting in the formation of ecdysteroids.
Identifier: GO:0045998
Synonyms: positive regulation of ecdysteroid anabolism; positive regulation of ecdysteroid biosynthesis; positive regulation of ecdysteroid formation; positive regulation of ecdysteroid synthesis; up regulation of ecdysteroid biosynthetic process; up-regulation of ecdysteroid biosynthetic process
Parent terms: is a regulation of ecdysteroid biosynthetic process; is a positive regulation of small molecule metabolic process; is a positive regulation of steroid hormone biosynthetic process
Regulates: positively regulates ecdysteroid biosynthetic process
Aspect: biological process
Evidence codes: IDA direct assay; IEA electronic annotation; IMP mutant phenotype

Genes annotated directly (6):
- ouib (ouija board): involved in, IMP PMID:26658797
- fh (frataxin): involved in, IMP PMID:25628335
- Fdx2 (Ferredoxin 2): involved in, IMP PMID:25628335; IEA
- eIF4EHP (eukaryotic translation initiation factor 4E homologous protein): involved in, IMP PMID:26721418
- Ptth (Prothoracicotropic hormone): involved in, IDA PMID:9037018
- Fdx1 (Ferredoxin 1): involved in, IMP PMID:25628335; IEA
